Term: malaria
Species: Homo sapiens
Database: DISEASES (Jensen lab), experiments channel; confidence from 1 to 5
Description: A parasitic protozoa infectious disease characterized as a vector-borne infectious disease caused by the presence of protozoan parasites of the genus Plasmodium in the red blood cells, transmitted from an infected to an uninfected individual by the bite of anopheline mosquitoes, and characterized by periodic attacks of chills and fever that coincide with mass destruction of blood cells and the release of toxic substances by the parasite at the end of each reproductive cycle.
Identifier: DOID:12365
Synonyms: ICAM1-RELATED CONDITION; induced malaria; MALS; marsh fever; NCR3-RELATED CONDITION; NOS2-RELATED CONDITION
Parent terms: is a parasitic infectious disease; is a parasitic protozoa infectious disease

Genes annotated directly: confidence 1, TIGA (13):
ATP2B4, FREM3, GYPE, HBB, HBD, HBG1, LAX1, MYLK4, OR51B4, OR51V1, OR52A1, OR52A5, WRNIP1

Genes annotated directly: confidence 2, TIGA (26):
GBGT1 HBE1 HBG2 MED22 MMP26 OBP2B OR51B5 OR51E2 OR51F1 OR51F2 OR51I1 OR51I2 OR51Q1 OR51S1 OR52B6 OR52D1 OR52H1 OR52R1 RPL7A SURF1 SURF2 SURF6 TRIM5 TRIM6 UBQLN3
UBQLNL
